Organism: Candida albicans SC5314
Source: Gene Ontology annotations
Aspect: cellular component
Evidence codes: IDA direct assay

Genes annotated directly (2):
- MLC1 (Mlc1p): part of, IDA PMID:15976451
- SPA2 (Spa2p): part of, IDA PMID:15976451

GO term: cellular bud neck polarisome
Protein complex that has a role in determining cell polarity, found at the neck of a fungal bud before and during cytokinesis.
Identifier: GO:0031560
Parent terms: is a polarisome; part of cellular bud neck
